# NCI-H1838

Organism: Homo sapiens
Source: Harmonizome dataset Klijn et al., Nat. Biotechnol., 2015 Cell Line Gene Mutation Profiles
Set type: cell line
Association: gene-cell line associations by mutation of gene in cell line
Measurement: single nucleotide polymorphism by microarray

disease: adenocarcinoma; non-small cell lung cancer (Cell Line Ontology, CLO_0008023)

Genes (172):
ADGRE5, FRYL, ABCC1, NPC1, SSC4D, SMTN, RAB6D, GID8, NOP53, CASD1, MACF1, SHQ1, TP53, GRSF1, AP3B1, GPSM1, FXYD5, ICE1, BTAF1, CEP295, PCF11, BOP1, SEPTIN5, DST, CACTIN,
DPH7, TET3, DSP, CERS4, FAM110A, COL4A5, CROCC, PTPN1, RBMS3, RTN2, TPRN, GJC1, ASPM, NR4A1, TRPS1, SHANK2, ARHGEF37, UNC119, EIF4G3, CD320, KCTD2, TGFBR1, GBF1, MPDZ, GATB,
ZNF768, SEC23IP, IRX5, EPG5, FAS, ABLIM1, UBR5, PKM, BNIP2, GSE1, RAD50, KLHDC7A, KTI12, GMEB2, CLDN12, ATRN, MITF, TENT5B, RPUSD2, CELSR3, ARID5A, CDK5RAP2, PNPT1, CDK12, MED12,
SLC39A14, EXOC6, SDHC, SZT2, ACTR3B, SMAD6, RBL2, APPBP2, MET, FARS2, HES1, CAPRIN2, ZCWPW1, SFN, DNAJB1, SMC2, PRKAG2, FAM53A, GMPPB, HRH1, SBNO2, NUP42, SEC16A, TRIO, ADAM15,
KMT2D, KDM5B, GRK5, MCM5, FAM234A, LYAR, ZNF417, CDC5L, MATN3, AGPAT1, PIM1, ZNF292, GPC4, DYRK2, RBM27, DBF4, ZKSCAN4, SAP18, CYBRD1, NRROS, DTX2, HEATR1, BMAL2, CPS1, DUSP10,
TACC2, CCDC66, DICER1, TOPORS, DDX31, SIKE1, USP53, LIX1L, ANKLE2, MICU3, ATP10A, ZNF512, TIAM1, FLNC, KHDRBS3, NMT2, COG5, FIRRM, IL11, STRN, ZNF136, LRRC8D, ANKEF1, SUFU, ACSS3,
NUP214, PASK, IDH3B, TTLL12, MSANTD2, GNL3L, RRP9, MCM10, IMPA1, PCNX2, CNOT12, TPR, SSH2, DOCK5, ANKRD17, CHST3, MDN1, OAS1, COPS9, MELK, TMED8, SEMA6B
